Organism: Homo sapiens
Source: miEAA, NPInter mature

microRNAs (157):
hsa-miR-519a-3p, hsa-miR-301b-3p, hsa-miR-578, hsa-miR-3159, hsa-miR-526b-3p, hsa-miR-181d-5p, hsa-miR-19b-1-5p, hsa-miR-451a, hsa-miR-30d-3p, hsa-miR-519b-3p, hsa-miR-544a, hsa-miR-518e-3p, hsa-miR-10b-3p, hsa-miR-301a-3p, hsa-miR-212-3p, hsa-miR-570-3p, hsa-miR-3148, hsa-miR-26b-3p, hsa-miR-4291, hsa-miR-33b-3p, hsa-miR-548n, hsa-miR-582-3p, hsa-miR-3131, hsa-miR-216a-3p, hsa-miR-214-3p,
hsa-miR-383-5p, hsa-miR-588, hsa-miR-216b-5p, hsa-miR-590-3p, hsa-miR-4295, hsa-miR-106b-3p, hsa-miR-19a-3p, hsa-miR-30a-3p, hsa-miR-130b-3p, hsa-miR-302c-3p, hsa-miR-523-3p, hsa-miR-527, hsa-miR-2052, hsa-miR-4315, hsa-miR-497-3p, hsa-miR-1297, hsa-miR-30e-3p, hsa-miR-761, hsa-miR-20b-3p, hsa-miR-4329, hsa-miR-373-3p, hsa-miR-26a-2-3p, hsa-miR-1248, hsa-miR-29b-1-5p, hsa-miR-17-3p,
hsa-miR-152-3p, hsa-miR-302b-3p, hsa-miR-125b-2-3p, hsa-miR-4259, hsa-miR-520b-3p, hsa-miR-15a-3p, hsa-miR-522-3p, hsa-miR-525-3p, hsa-miR-1200, hsa-miR-659-3p, hsa-miR-4303, hsa-miR-23b-3p, hsa-miR-518d-3p, hsa-miR-22-3p, hsa-miR-190b-5p, hsa-miR-190a-5p, hsa-miR-331-3p, hsa-miR-617, hsa-miR-19b-2-5p, hsa-miR-3161, hsa-miR-922, hsa-miR-1288-3p, hsa-miR-466, hsa-miR-526a-5p, hsa-miR-1237-3p,
hsa-miR-891b, hsa-miR-148b-3p, hsa-miR-611, hsa-miR-34a-3p, hsa-miR-518f-3p, hsa-miR-520e-3p, hsa-miR-23a-3p, hsa-miR-33a-3p, hsa-miR-940, hsa-miR-132-3p, hsa-miR-4280, hsa-miR-4465, hsa-miR-519c-3p, hsa-miR-3666, hsa-miR-646, hsa-miR-103a-2-5p, hsa-miR-106a-3p, hsa-miR-195-3p, hsa-miR-320c, hsa-miR-4282, hsa-miR-520d-3p, hsa-miR-3155a, hsa-miR-302a-3p, hsa-miR-30c-1-3p, hsa-miR-517-5p,
hsa-miR-196a-3p, hsa-miR-380-3p, hsa-miR-320b, hsa-miR-339-3p, hsa-miR-4328, hsa-miR-23c, hsa-miR-484, hsa-miR-518c-3p, hsa-miR-1-3p, hsa-miR-548m, hsa-miR-219a-2-3p, hsa-miR-1229-3p, hsa-miR-335-3p, hsa-miR-454-3p, hsa-miR-4270, hsa-miR-495-3p, hsa-miR-619-3p, hsa-miR-370-3p, hsa-miR-302e, hsa-miR-490-3p, hsa-miR-518a-3p, hsa-miR-421, hsa-miR-1258, hsa-miR-15b-3p, hsa-miR-196b-3p,
hsa-miR-130a-3p, hsa-miR-571, hsa-miR-320d, hsa-miR-148a-3p, hsa-miR-567, hsa-miR-153-3p, hsa-miR-520c-3p, hsa-miR-511-5p, hsa-miR-629-3p, hsa-miR-124-3p, hsa-miR-206, hsa-miR-1207-3p, hsa-miR-30b-3p, hsa-miR-181b-5p, hsa-miR-320a-3p, hsa-miR-16-1-3p, hsa-miR-4255, hsa-miR-520f-3p, hsa-miR-517c-3p, hsa-miR-1287-5p, hsa-miR-4429, hsa-miR-372-3p, hsa-miR-20a-3p, hsa-miR-503-5p, hsa-miR-3202,
hsa-miR-29b-2-5p, hsa-miR-577, hsa-miR-615-3p, hsa-miR-9-3p, hsa-miR-520a-3p, hsa-miR-302d-3p, hsa-miR-224-3p

microRNA set: TNRC6C
